NSUN5P2 (Homo sapiens): relations recorded in curated interaction databases

NSUN5P2 interacts with ACSBG1 (IntAct) [PMID 24502978]; AHSA1 (IntAct) [PMID 24502978]; ATAD2 (IntAct) [PMID 24502978]; BAG5 (BioGRID) [PMID 33961781]; CD247 (IntAct) [PMID 24502978]; CDK7 (BioGRID) [PMID 33961781]; CFLAR (IntAct) [PMID 24502978]; DHX9 (IntAct) [PMID 24502978]; DNASE1L3 (IntAct) [PMID 24502978]; DNHD1 (IntAct) [PMID 24502978]; DPP9 (BioGRID) [PMID 26186194]; EEF1G (IntAct) [PMID 24502978]; EIF5A (IntAct) [PMID 24502978]; EWSR1 (IntAct) [PMID 24502978]; H2AZ2 (IntAct) [PMID 24502978]; H4C1 (IntAct) [PMID 24502978]; H4C11 (IntAct) [PMID 24502978]; H4C12 (IntAct) [PMID 24502978]; H4C13 (IntAct) [PMID 24502978]; H4C14 (IntAct) [PMID 24502978]; H4C15 (IntAct) [PMID 24502978]; H4C16 (IntAct) [PMID 24502978]; H4C2 (IntAct) [PMID 24502978]; H4C3 (IntAct) [PMID 24502978]; H4C4 (IntAct) [PMID 24502978].
NSUN5P2 interacts with H4C5 (IntAct) [PMID 24502978]; H4C6 (IntAct) [PMID 24502978]; H4C8 (IntAct) [PMID 24502978]; H4C9 (IntAct) [PMID 24502978]; HNRNPA3 (IntAct) [PMID 24502978]; HNRNPH1 (IntAct) [PMID 24502978]; HNRNPU (IntAct) [PMID 24502978]; HSPA2 (BioGRID) [PMID 33961781]; HSPA8 (BioGRID) [PMID 33961781]; IQANK1 (IntAct) [PMID 24502978]; LRPPRC (IntAct) [PMID 24502978]; MACROH2A1 (IntAct) [PMID 24502978]; NAP1L1 (IntAct) [PMID 24502978]; NOLC1 (IntAct) [PMID 24502978]; NSUN5P1 (BioGRID) [PMID 33961781]; NUP205 (IntAct) [PMID 24502978]; PDRG1 (BioGRID) [PMID 33961781]; PRKN (BioGRID) [PMID 35509820]; PTPN11 (IntAct/BioGRID) [PMID 27229929]; PWP2 (IntAct) [PMID 24502978]; RAB1A (IntAct) [PMID 24502978]; RALY (IntAct) [PMID 24502978]; RALYL (IntAct) [PMID 24502978]; RIC1 (IntAct) [PMID 24502978]; SLC25A5 (IntAct) [PMID 24502978].
NSUN5P2 interacts with SRPK2 (BioGRID) [PMID 26167880]; TRIM25 (BioGRID) [PMID 29117863]; TUBB8 (BioGRID) [PMID 33961781]; TUSC2 (BioGRID) [PMID 33961781]; WDR6 (BioGRID) [PMID 33961781].